B cell, Liver, Liver Cancer
Homo sapiens, CellMarker 2.0

Cell Ontology: CL:0000236
Papers: Classification of primary liver cancer with immunosuppression mechanisms and correlation with genomic alterations. EBioMedicine 2020 (PMID 32113157)
Tissue: Liver
Condition: Liver Cancer

Marker genes (2):
- CD19 (CD19 molecule): experiment (PMID 32113157)
- MS4A1 (membrane spanning 4-domains A1): reported as CD20; experiment (PMID 32113157)
